PMC9307778-41467 2022 31919 MOESM8 ESM.xlsx-CRISPRI SCREEN FDR0 1 SE Down-Unnamed 2
Homo sapiens, Enrichr library Rummagene signatures

Study: PMC9307778
Set type: gene sets mined from supplementary tables of open-access papers
Resource: https://rummagene.com/

Labelled down (62):
- ADAMTS8 (ADAM metallopeptidase with thrombospondin type 1 motif 8)
- ADRB2 (adrenoceptor beta 2)
- ALDH2 (aldehyde dehydrogenase 2 family member)
- ANAPC1 (anaphase promoting complex subunit 1)
- AR (androgen receptor)
- ASNSD1 (asparagine synthetase domain containing 1)
- B3GNT3 (UDP-GlcNAc:betaGal beta-1,3-N-acetylglucosaminyltransferase 3)
- BACH2 (BACH transcriptional regulator 2)
- BCORL1 (BCL6 corepressor like 1)
- BLVRB (biliverdin reductase B)
- BMPR1B (bone morphogenetic protein receptor type 1B)
- BRF2 (BRF2 general transcription factor IIIB subunit)
- CCDC149 (coiled-coil domain containing 149)
- CCL20 (C-C motif chemokine ligand 20)
- CCM2 (CCM2 scaffold protein)
- CFAP263 (cilia and flagella associated protein 263)
- CFB (complement factor B)
- CHST14 (carbohydrate sulfotransferase 14)
- COL27A1 (collagen type XXVII alpha 1 chain)
- CSMD1 (CUB and Sushi multiple domains 1)
- CSRNP1 (cysteine and serine rich nuclear protein 1)
- CSRNP3 (cysteine and serine rich nuclear protein 3)
- CTSO (cathepsin O)
- CXCL1 (C-X-C motif chemokine ligand 1)
- CXCL2 (C-X-C motif chemokine ligand 2)
- CXCL3 (C-X-C motif chemokine ligand 3)
- CYP1B1 (cytochrome P450 family 1 subfamily B member 1)
- DCBLD1 (discoidin, CUB and LCCL domain containing 1)
- DEGS1 (delta 4-desaturase, sphingolipid 1)
- DENND1A (DENN domain containing 1A)
- DIPK2A (divergent protein kinase domain 2A)
- EMC9 (ER membrane protein complex subunit 9)
- EPHA4 (EPH receptor A4)
- ERBB4 (erb-b2 receptor tyrosine kinase 4)
- FAM13B (family with sequence similarity 13 member B)
- FN1 (fibronectin 1)
- FOS (Fos proto-oncogene, AP-1 transcription factor subunit)
- GATD3 (glutamine amidotransferase class 1 domain containing 3)
- GXYLT2 (glucoside xylosyltransferase 2)
- H1-4 (H1.4 linker histone, cluster member)
- HLA-DRA (major histocompatibility complex, class II, DR alpha)
- HS6ST2 (heparan sulfate 6-O-sulfotransferase 2)
- JAG2 (jagged canonical Notch ligand 2)
- MFSD2A (MFSD2 lysolipid transporter A, lysophospholipid)
- NDE1 (nudE neurodevelopment protein 1)
- NMNAT1 (nicotinamide nucleotide adenylyltransferase 1)
- P2RY2 (purinergic receptor P2Y2)
- PITRM1 (pitrilysin metallopeptidase 1)
- PPARA (peroxisome proliferator activated receptor alpha)
- PRDM15 (PR/SET domain 15)
- PRIMPOL (primase and DNA directed polymerase)
- PTN (pleiotrophin)
- RGS9 (regulator of G protein signaling 9)
- RSPRY1 (ring finger and SPRY domain containing 1)
- SAA1 (serum amyloid A1)
- SAA2 (serum amyloid A2)
- SACS (sacsin molecular chaperone)
- TMEM100 (transmembrane protein 100)
- TOLLIP (toll interacting protein)
- UNC50 (unc-50 inner nuclear membrane RNA binding protein)
- VPS26B (VPS26 retromer complex component B)
- WDR59 (WD repeat domain 59)
